# L-phenylalanine catabolic process (GO:0006559)

Organism: Caenorhabditis elegans
Source: WormEnrichr library Coexpression Predicted GO Biological Process 2018
Set type: genes predicted for the term from their co-expression with genes already linked to it

Genes (124):
- aqp-4 (Aquaporin)
- asb-2 (ATP synthase F(0) complex subunit B2, mitochondrial)
- asg-2 (putative ATP synthase subunit g 2, mitochondrial)
- atf-4 (Transcription factor atf-4 homolog)
- B0205.4 (L-Fucosyltransferase)
- B0310.1 (uncharacterized protein)
- bas-1 (Aromatic-L-amino-acid decarboxylase)
- bro-1 (Core-binding factor subunit beta homolog bro-1)
- bus-17 (Hexosyltransferase)
- bus-18 (Lysophosphatidylinositol acyltransferase 10)
- C05C8.7 (mannose-6-phosphate isomerase)
- C26B9.5 (Serine protease K12H4.7)
- C26C6.9 (GOLD domain-containing protein)
- C55A6.7 (DeHydrogenases, Short chain)
- cal-5 (EF-hand domain-containing protein)
- cav-2 (Caveolin-2)
- cbl-1 (cystathionine gamma-lyase;plant cystathionine gamma-synthase)
- cdf-2 (Cation efflux protein cytoplasmic domain-containing protein)
- ceh-31 (Homeobox protein ceh-31)
- cka-2 (Choline kinase A2)
- cln-3.1 (Battenin)
- cln-3.3 (Battenin)
- crn-7 (Cell-death-related nuclease 7)
- cth-2 (Putative cystathionine gamma-lyase 2)
- ctl-2 (Peroxisomal catalase 1)
- ctsa-2 (Carboxypeptidase)
- D1005.2 (UTP--glucose-1-phosphate uridylyltransferase)
- daf-22 (Non-specific lipid-transfer protein-like 2)
- dhcr-24 (Delta(24)-sterol reductase;Delta(24)-sterol reductase homolog dhcr-24)
- dhs-21 (L-xylulose reductase)
- dhs-28 (Ketoreductase domain-containing protein)
- dpyd-1 (Dihydropyrimidine dehydrogenase)
- egl-38 (Paired box protein 5 homolog)
- egl-44 (TEA domain-containing protein;Transcription enhancer factor-like protein egl-44)
- erd-2.1 (ER lumen protein-retaining receptor erd-2.1)
- ets-9 (ETS domain-containing protein)
- F09E5.3 (Putative deoxyribose-phosphate aldolase)
- F25E2.3 (Acyl-CoA thioesterase II)
- F26E4.3 (putative peptidase C1-like protein F26E4.3)
- F41E7.2 (Cation/H+ exchanger transmembrane domain-containing protein)
- F48F7.3 (Hexosyltransferase)
- F56F10.1 (Putative serine protease F56F10.1)
- F57B9.1 (Putative pyridoxamine 5'-phosphate oxidase)
- ftn-2 (Ferritin)
- fut-8 (Alpha-(1,6)-fucosyltransferase)
- gas-1 (putative NADH dehydrogenase)
- gcp-2.1 (Glutamate carboxypeptidase 2 homolog)
- got-1.2 (Aspartate aminotransferase, cytoplasmic)
- gpa-12 (Guanine nucleotide-binding protein alpha-12 subunit)
- gpa-17 (G Protein, Alpha subunit)
- gpd-2 (Glyceraldehyde-3-phosphate dehydrogenase 2)
- gpx-5 (Glutathione peroxidase)
- grd-3 (Ground-like domain-containing protein)
- gsnl-1 (Gelsolin-like protein 1)
- gst-10 (Glutathione S-transferase P 10;glutathione transferase)
- gst-42 (putative maleylacetoacetate isomerase)
- gta-1 (putative 4-aminobutyrate aminotransferase, mitochondrial)
- hacl-1 (2-hydroxyacyl-CoA lyase)
- haf-4 (ABC-type antigen peptide transporter)
- haly-1 (Histidine ammonia-lyase)
- hgo-1 (Homogentisate 1,2-dioxygenase)
- his-41 (putative histone H2B 3)
- hlh-13 (Helix-loop-helix protein 13)
- hpd-1 (4-hydroxyphenylpyruvate dioxygenase)
- hrg-1 (Heme transporter hrg-1)
- jun-1 (BZIP domain-containing protein;Transcription factor jun-1)
- K07E3.4 (formate--tetrahydrofolate ligase)
- kmo-1 (Kynurenine 3-monooxygenase)
- kynu-1 (Kynureninase)
- let-4 (Leucine-rich repeat-containing protein let-4)
- lfe-2 (Inositol-trisphosphate 3-kinase homolog)
- lin-18 (Inactive tyrosine-protein kinase RYK)
- mab-21 (Protein male abnormal 21)
- maoc-1 (MaoC-like domain-containing protein)
- mdl-1 (Mad-like protein 1)
- mls-1 (T-box transcription factor mls-1)
- mps-2 (MiRP K channel accessory Subunit)
- nekl-2 (Serine/threonine-protein kinase nekl-2)
- nekl-3 (Serine/threonine-protein kinase nekl-3)
- nhr-69 (Nuclear hormone receptor family member nhr-69)
- nhr-8 (Nuclear hormone receptor family member nhr-8)
- nhx-1 (Sodium/hydrogen exchanger)
- nhx-3 (putative Na(+)/H(+) antiporter nhx-3)
- nipi-4 (Protein nipi-4)
- pah-1 (Phenylalanine-4-hydroxylase)
- pat-10 (EF-hand domain-containing protein)
- pcp-1 (Putative serine protease pcp-1)
- pfut-1 (GDP-fucose protein O-fucosyltransferase 1)
- pgph-3 (Phosphoglycolate phosphatase)
- pmk-3 (Mitogen-activated protein kinase pmk-3;mitogen-activated protein kinase)
- prx-13 (Peroxisomal membrane protein PEX13)
- qdpr-1 (Dihydropteridine reductase)
- R06C1.4 (RRM domain-containing protein)
- R07E3.1 (Papain family cysteine protease;Pept_C1 domain-containing protein)
- R09F10.1 (Papain family cysteine protease)
- rhr-1 (Ammonium transporter AmtB-like domain-containing protein)
- sfrp-1 (NTR domain-containing protein;Secreted frizzled-related protein 1;Secreted frizzled-related protein 5-like)
- sgk-1 (Serine/threonine-protein kinase sgk-1)
- sgn-1 (Sarcoglycan complex subunit protein)
- slc-25A29 (Mitochondrial carnitine/acylcarnitine carrier protein CACL)
- slc-36.2 (Amino acid transporter transmembrane domain-containing protein)
- slc-9B.2 (Cation/H+ exchanger transmembrane domain-containing protein)
- soc-2 (Leucine-rich repeat protein soc-2)
- srp-6 (Serpin domain-containing protein)
- sulp-8 (STAS domain-containing protein)
- sup-9 (Two pore potassium channel protein sup-9)
- T09F5.1 (Hexosyltransferase)
- tap-1 (TGF-beta-activated kinase 1 and MAP3K7-binding protein 1)
- tdo-2 (Tryptophan 2,3-dioxygenase)
- tmem-135 (Transmembrane protein 135 homolog)
- tmem-231 (Transmembrane protein 231)
- ttm-5 (Putative sphingolipid delta(4)-desaturase/C4-monooxygenase)
- twf-2 (Twinfilin)
- unc-115 (Actin-binding lim zn-finger protein limatin involved in axon guidance)
- unc-3 (Transcription factor unc-3)
- unc-42 (Homeobox protein unc-42)
- unc-98 (Zinc finger protein unc-98)
- vha-20 (Renin receptor-like C-terminal transmembrane spanning segment domain-containing protein)
- vps-25 (Vacuolar protein-sorting-associated protein 25)
- W02B12.1 (Lipase_GDSL domain-containing protein)
- Y105C5A.24 (Protein kinase domain-containing protein)
- ZC190.4 (SAM domain-containing protein)
- zipt-13 (Zrt (ZRT), Irt- (IRT-) like Protein Transporter)
- zipt-16 (Zrt (ZRT), Irt- (IRT-) like Protein Transporter)
